# URAVR(WBbt:0004934)

Organism: Caenorhabditis elegans
Source: WormEnrichr library Anatomic Associations WormBase 2018
Set type: genes associated with an anatomical structure

Genes (16):
ace-3, ace-4, cfi-1, cho-1, daf-9, dop-6, flp-21, flp-22, frpr-18, glr-5, lim-7, nlg-1, sox-2, unc-17, unc-7, unc-9
